Organism: Homo sapiens
Source: miEAA, miRTarBase mature

microRNAs (40):
hsa-let-7b-5p, hsa-miR-1227-3p, hsa-miR-1247-3p, hsa-miR-125a-5p, hsa-miR-219b-3p, hsa-miR-26b-5p, hsa-miR-302f, hsa-miR-3160-3p, hsa-miR-3664-3p, hsa-miR-3686, hsa-miR-3689d, hsa-miR-4252, hsa-miR-4267, hsa-miR-4268, hsa-miR-4433a-3p, hsa-miR-4487, hsa-miR-455-3p, hsa-miR-4695-5p, hsa-miR-4768-3p, hsa-miR-4793-3p, hsa-miR-508-5p, hsa-miR-5186, hsa-miR-545-3p, hsa-miR-550b-2-5p, hsa-miR-558,
hsa-miR-6134, hsa-miR-6499-3p, hsa-miR-6512-3p, hsa-miR-6516-5p, hsa-miR-665, hsa-miR-6720-5p, hsa-miR-6736-3p, hsa-miR-6799-5p, hsa-miR-6849-3p, hsa-miR-6851-5p, hsa-miR-6880-5p, hsa-miR-766-3p, hsa-miR-7703, hsa-miR-7847-3p, hsa-miR-7977

microRNA set: PDCL3
